# oocyte meiotic maturation variant

Organism: Caenorhabditis elegans
Source: WormBase phenotype annotations

Variations in the progression of a developing oocyte, from diakinesis to metaphase (meiosis I), in response to a signal compared to control animals. Meiotic maturation is accompanied by nuclear envelope breakdown (germinal vesicle breakdown), cytoskeletal rearrangement and meiotic spindle assembly.

Genes whose perturbation gives this phenotype (22):
- Y47G6A.25 (uncharacterized protein): (RNAi) WBPaper00036151
- moe-3 (CCCH-type zinc finger protein moe-3): (RNAi) WBPaper00005454
- kin-2 (cAMP-dependent protein kinase regulatory subunit): (allele) WBPaper00027739
- car-1 (Protein LSM14 homolog car-1): (RNAi) WBPaper00026857
- oma-1 (CCCH-type zinc finger protein oma-1): (RNAi) WBPaper00005198; (RNAi) WBPaper00005454
- hpl-2 (Chromobox protein homolog hpl-2): (allele) WBPaper00038257
- dhc-1 (Dynein heavy chain, cytoplasmic): (RNAi) WBPaper00025176
- inx-22 (Innexin): (RNAi) WBPaper00036151
- acy-4 (adenylate cyclase): (allele) WB:WBVar00251384
- fog-2 (F-box domain-containing protein): (allele) WBPaper00028730
- riok-1 (Serine/threonine-protein kinase RIO1): (RNAi) WBPaper00046459
- oma-2 (CCCH-type zinc finger protein oma-2): (RNAi) WBPaper00005454
- inx-14 (Innexin-14): (RNAi) WBPaper00036151
- gsa-1 (Guanine nucleotide-binding protein G(s) subunit alpha): (allele) WBPaper00027739
- mei-1 (Meiotic spindle formation protein mei-1): (allele) WB:WBVar00000385
- ZK909.7 (ncRNA): (allele) WBPaper00041364
- kin-1 (cAMP-dependent protein kinase catalytic subunit): (allele) WBPaper00041364
- K01G5.13: (allele) WBPaper00038257
- cpb-1 (Cytoplasmic polyadenylation element-binding protein 1): (RNAi) WBPaper00026857
- fem-2 (Protein phosphatase fem-2): (allele) WBPaper00028730
- dab-1 (PID domain-containing protein): (allele) WBPaper00027739
- goa-1 (Guanine nucleotide-binding protein G(o) subunit alpha): (allele) WBPaper00027739

Further genes annotated to more specific terms (18):
cacn-1, ceh-18, F10C2.10, K09E4.1, ptc-1, par-5, gpb-1, efn-2, rpt-3, ran-1, pkc-1, vav-1, stam-1, sftb-1, F10C2.3, warf-1, M117.3, vab-1

Identifier: WBPhenotype:0000105
Parent terms: is a meiotic progression during oogenesis variant
Child terms with annotated genes: inhibition of oocyte maturation variant (27)
